Gene set: BIK1
Species: Saccharomyces cerevisiae
Database: YeastEnrichr library PPI Hubs BioGRID 2018
Set type: interaction partners of the named gene

Genes (75):
- ISW1 (chromatin-remodeling ATPase ISW1)
- NNF1 (MIND complex subunit NNF1)
- TYE7 (Tye7p)
- STU2 (Stu2p)
- BIL1 (Bil1p)
- END3 (End3p)
- PAC1 (Pac1p)
- NST1 (Nst1p)
- DAD2 (Dad2p)
- SHE9 (She9p)
- NUF2 (kinetochore-associated Ndc80 complex subunit NUF2)
- FUN12 (translation initiation factor eIF5B)
- KAR3 (Kar3p)
- NIS1 (Nis1p)
- TUB1 (alpha-tubulin TUB1)
- DID2 (Did2p)
- CCR4 (CCR4-NOT core exoribonuclease subunit CCR4)
- TSC11 (TORC2 complex subunit TSC11)
- TOR1 (phosphatidylinositol kinase-related protein kinase TOR1)
- NOP14 (snoRNA-binding rRNA-processing protein NOP14)
- LAM4 (Lam4p)
- CNN1 (centromere-binding protein CNN1)
- GUS1 (glutamate--tRNA ligase GUS1)
- KOG1 (ubiquitin-binding TORC1 subunit KOG1)
- CIK1 (Cik1p)
- LST8 (TOR complex subunit LST8)
- SGO1 (Sgo1p)
- APE1 (metalloaminopeptidase APE1)
- VPS64 (Vps64p)
- BIK1 (Bik1p)
- MCM16 (Mcm16p)
- NOP53 (Nop53p)
- YAP1 (DNA-binding transcription factor YAP1)
- LHS1 (Hsp70 family chaperone LHS1)
- ERG29 (Erg29p)
- TCO89 (Tco89p)
- RLF2 (Rlf2p)
- PKH3 (protein kinase PKH3)
- REC107 (Rec107p)
- UBC9 (E2 SUMO-conjugating protein UBC9)
- SCD5 (Scd5p)
- YCK1 (serine/threonine protein kinase YCK1)
- SMT3 (SUMO family protein SMT3)
- WSS1 (metalloendopeptidase WSS1)
- NNF2 (Nnf2p)
- NFI1 (SUMO ligase NFI1)
- ULS1 (translocase ULS1)
- ARR1 (Arr1p)
- YET3 (Yet3p)
- SLA1 (cytoskeletal protein-binding protein SLA1)
- CDC11 (septin CDC11)
- YLR031W (uncharacterized protein)
- ATG1 (serine/threonine protein kinase ATG1)
- KIP2 (Kip2p)
- CDC28 (cyclin-dependent serine/threonine-protein kinase CDC28)
- KAR9 (Kar9p)
- HOC1 (alpha-1,6-mannosyltransferase)
- SSO1 (syntaxin)
- SNF7 (ESCRT-III subunit protein SNF7)
- CLB3 (B-type cyclin CLB3)
- DYN1 (dynein heavy chain)
- DHH1 (DExD/H-box ATP-dependent RNA helicase DHH1)
- MSH1 (mismatch repair ATPase MSH1)
- YAF9 (YEATS domain-containing protein YAF9)
- ENT2 (epsin)
- KSP1 (putative serine/threonine protein kinase KSP1)
- STV1 (H(+)-transporting V0 sector ATPase subunit a)
- BIM1 (microtubule-binding protein BIM1)
- ACA1 (Aca1p)
- RTR1 (RNA polymerase II subunit B1 CTD phosphatase RTR1)
- KEL2 (Kel2p)
- SWE1 (tyrosine protein kinase SWE1)
- CMK1 (calmodulin-dependent protein kinase CMK1)
- SPC29 (Spc29p)
- STB4 (Stb4p)
